# negative regulation of exocytosis

Organism: Arabidopsis thaliana
Source: Gene Ontology annotations
Aspect: biological process
Evidence codes: IMP mutant phenotype

Any process that stops, prevents, or reduces the frequency, rate or extent of exocytosis.

Genes annotated directly (2):
- AT1G16860 (Ubiquitin-specific protease family C19-related protein): involved in, IMP PMID:30245104
- AT1G78880 (Ubiquitin-specific protease family C19-related protein): involved in, IMP PMID:30245104

Identifier: GO:0045920
Synonyms: down regulation of exocytosis; down-regulation of exocytosis; downregulation of exocytosis
Parent terms: is a regulation of exocytosis; is a negative regulation of secretion by cell
Regulates: negatively regulates exocytosis
